# axonal transport (GO:0098930)

Organism: Caenorhabditis elegans
Source: WormEnrichr library Coexpression Predicted GO Biological Process 2018
Set type: genes predicted for the term from their co-expression with genes already linked to it

Genes (200):
abts-3, acr-2, acy-2, aex-3, agef-1, ama-1, amt-3, atl-1, B0198.3, bug-1, cab-1, camt-1, ccb-1, cccp-1, cdka-1, cgef-1, cha-1, chc-1, che-3, cnt-1, cpna-5, cpsf-1, daf-2, daf-37, daf-5,
dgk-1, dkf-2, dop-2, dop-5, dyn-1, eel-1, egl-10, egl-2, egl-21, egl-8, ego-2, epg-5, F10E7.9, F10G7.10, F46F11.1, F54C9.7, F55F10.1, fln-1, flp-1, fmi-1, frm-1, gar-1, gar-2, gbb-1, gbb-2,
gbf-1, gcn-1, gcn-2, gcy-18, gcy-19, gcy-28, gcy-32, gcy-8, glc-3, glr-1, glr-5, gpa-7, gpcp-1, grk-2, hecd-1, hgap-2, ida-1, ift-139, jac-1, jnk-1, K11H12.9, kcc-2, lad-2, let-363, let-765,
lgc-39, lgc-4, lgc-56, lgc-58, lin-59, lpd-3, lrk-1, madd-4, mapk-15, marc-5, mca-3, mec-1, mec-10, mec-18, mec-4, mec-7, mgl-2, mgl-3, mrck-1, nca-2, ncx-4, ncx-5, nmr-1, nol-6, npr-16,
nsf-1, osm-1, osm-3, pad-1, par-1, pde-1, pde-4, pdfr-1, pezo-1, phka-1, phkb-1, pifk-1A, plc-1, plx-1, pmr-1, psme-4, ptl-1, ptp-3, qui-1, R06F6.8, rbc-1, rbf-1, rimb-1, rme-8, rpm-1,
rrf-3, sad-1, sax-2, sax-7, sbt-1, scc-2, scd-2, sel-2, ser-3, set-16, slo-1, slo-2, sma-9, smg-1, smgl-1, snet-1, snn-1, soap-1, ssl-1, syd-1, syg-1, tag-180, tank-1, tat-3, tbc-17,
tbc-18, tbc-8, tftc-1, toe-1, tom-1, top-3B, tra-2, trk-1, trp-2, trpp-8, trr-1, ttc-7, tub-2, twk-39, tyra-3, ubc-17, ubr-1, unc-10, unc-103, unc-13, unc-14, unc-16, unc-18, unc-2, unc-25,
unc-26, unc-31, unc-33, unc-36, unc-41, unc-44, unc-53, unc-63, unc-68, unc-73, unc-77, unc-79, unc-80, vab-1, vps-11, vps-13D, vps-50, xpd-1, Y54E10A.11, Y54E2A.4, zfh-2, znfx-1, zoo-1, zyg-8, zyg-9
